Gene list: SLC-mediated transmembrane transport
Species: Homo sapiens
Database: Harmonizome dataset Reactome Pathways 2014
Link: http://www.reactome.org/PathwayBrowser/#/R-HSA-425407
Set type: pathway

Genes (258):
PDZD11 SLC39A7 NUP43 G6PC1 NUP160 SLC30A8 SLC38A1 HK2 SLC29A2 SLC2A13 SLC44A2 SLCO4C1 SLC12A7 SLC22A8 SLC28A1 SLC11A2 SLC39A4 SLC2A4 ALB SLC29A4 SLC6A1 SLC12A3 SLC20A2 SLC29A1 SLC35C1
SLC16A3 SLC12A2 SLC8A2 SLC30A2 SLC38A4 SLC5A2 SLC26A6 SLC2A3 SLC16A8 SLC35A2 SLC44A4 NUP50 SLC39A8 SLC34A2 SLCO1B3 SLC7A3 SLC9A5 SLC5A8 NUP42 SLC26A2 SLC35B4 SLC30A1 SLC9A4 SLC2A1 SLC8A3
LCN12 SLC16A1 SLC39A2 SLC30A6 SLC1A5 SLC1A2 SLC26A3 SLC43A1 NUP153 SLC4A7 SLC9A2 SLC39A6 SLC8A1 SLC28A2 SLC47A1 SLC6A11 NUP210 SLC17A8 SLC40A1 SLC35D2 SLC17A7 SLC22A15 SLC6A9 SLC27A4 SLC39A14
SLC35D1 SLC6A14 NUP107 SLC39A5 SLC24A1 SEH1L SLC22A7 SLC47A2 SLC7A11 SLC13A2 SLC7A6 AAAS SLC6A19 SLC2A10 SLC15A3 SLC36A2 NUP214 SLC44A1 SLC12A4 SLC2A6 SLCO1C1 SLC4A4 SLC22A16 SLC5A7 G6PC2
SLC2A7 AVP SLC6A3 SLC17A1 SLC2A11 SLC22A6 SLC7A9 NUP188 SLC13A4 SLC30A7 SLC41A2 SLC26A1 SLC1A7 SLCO2A1 HK1 SLC6A2 SLC15A2 SLC6A5 RAE1 NUP205 RANBP2 SLC15A4 SLC5A4 SLC38A3 SLC30A5
SLC16A10 SLC4A10 SLC2A8 SLC24A3 SLC25A10 NUP62 NUP155 GCK SLC30A3 SLC4A9 SLC18A1 SLC22A5 SLC12A5 SLC3A1 TPR RHCG SLC33A1 SLC4A8 SLC22A3 SLC10A6 SLC14A1 SLC22A1 SLC7A8 SLC6A7 SLC9A7
SLC7A10 SLC1A3 SLC31A1 SLC43A2 SLCO4A1 SLC6A20 SLC17A6 SLC5A9 SLC4A5 SLC35A3 SLC6A6 SLC2A2 SLC34A1 LCN15 SLCO1B1 SLC39A3 SLC2A12 SLC1A1 NUP58 SLC39A1 SLC12A1 SLC6A18 NUP85 SLC36A1 SLC20A1
SLCO3A1 SLC3A2 SLC18A2 SLC37A4 SLC11A1 SLC35A1 SLC44A3 SLC5A5 SLC26A9 SLC5A6 SLC26A7 SLC39A10 NUP54 SLC22A4 HK3 SLC44A5 SLC6A15 SLC13A5 SLC24A4 SLC7A2 SLC9A6 SLC15A1 SLC9A1 SLC5A1 SLC1A4
SLC12A6 SLC38A2 SLC7A1 SLC28A3 POM121 NUP88 SLC9A8 HEPH SLC2A9 NUP35 SLC4A1 SLC5A11 SLC8B1 SLC67A1 SLC1A6 SLC41A1 SLC24A5 SLC34A3 SLC4A2 APOD CP SLC5A3 SLC7A5 LCN1 SLC16A7
NUP37 SLC22A2 G6PC3 SLC2A5 NUP93 SLC4A3 SLC6A13 LCN9 SLC38A5 RHBG SLC9A9 SLC27A6 SLC13A1 SLC29A3 SLC17A5 SLC22A11 SLC7A7 SLC35B2 SLC6A12 NUP98 RHAG SLC22A12 NUP133 GCKR SLCO1A2
SLC9A3 SLC35B3 SLC27A1 SLC13A3 SLC32A1 SLC14A2 SLC24A2 SLCO2B1
